Transcription factor: ZNF524 (zinc finger protein 524)
Species: Homo sapiens
Database: ChEA3 tissue library, hematopoietic
Content: genes co-expressed with the factor in samples of this tissue

Co-expressed genes (300):
RP11-665E10.5, GYG1P3, RPS15AP27, GYG1P1, POLD1, RPL31P56, RP11-552E4.5, RP11-1O7.1, CYBA, FBXW5, ZBTB7B, IMPDH1, GRK6, GNB2, SNAPC2, NELFB, TSC22D4, ESRRA, SDF4, FZR1, NAPRT, PNPLA6, DCAF15, GSK3A, SMG5,
ANAPC2, ABHD17A, RPL7L1P12, TMC6, TMEM102, PKN1, PPP1R9B, MED1, CORO1B, GNAI2, GMIP, MAF1, GRINA, FURIN, RP11-644F5.15, DPP7, CORO1A, AMDHD2, UNC93B1, ATP6AP1, PPP6R1, RALY, RP3-481A17.1, BAG6, RNF166,
EFHD2, ALG1L9P, MGAT1, ZNF837, NDOR1, EHBP1L1, RBM42, PFN1, TELO2, INPPL1, PGAP6, ABHD16B, CLPTM1, CLASRP, SH3BP5L, ATP6V0C, TCIRG1, ARHGAP45, CTDSPL2, CSK, TMEM259, ZNF865, PNPLA2, CLCN7, RP11-343C2.11,
VASP, SPI1, GRK2, CALM3, EGLN2, AKT1, RP11-536L3.4, HDGF, SLC38A10, KLF16, U2AF2, NUCB1, KIFC2, CCDC106, CSNK1G2, NEURL4, TRAF7, KCNN4, RAB40C, SCYL1, LMF2, RAB5C, MARK2, HSF1, WDR81,
ZNF598, APH1A, MGAT4B, REXO1, USP20, PCBP1, SUN2, DGKZ, SLC52A2, PRELID1, ISY1-RAB43, P4HB, ARHGDIA, PBX2, KCNAB2, ARHGEF1, CARD9, NFKBIL1, USP19, CFL1, PPP1R12C, CAPN15, PARP10, PIEZO1, SSBP4,
OGFR, SBNO2, ZYX, CTSZ, MAZ, DBNL, ZBTB12, SCAF1, SLC75A1, UBALD1, SF3A2, UBALD2, PPIF, DNM2, STK11, CIC, UBE2M, FKBP8, DPRXP4, ARAP1, ACADVL, RP4-583P15.15, ZNF768, CAPN1, ACTN4,
INO80B-WBP1, SCRIB, HDAC10, SENP3, HNRNPUL1, DNAJC5, DGCR2, FBXL19, RAB35, RNASET2, AP3D1, SH3GLB2, ATXN7L3, RP11-76E16.2, ZNF777, ARHGEF2, MAFG, TLN1, TMEM250, HRAS, CTD-3057O21.1, SIDT2, MAN2B1, ATXN2L, PPP6R2,
G6PD, MYO1G, CDC34, ZNF316, RPS2, AP2A1, HNRNPL, SH3BP1, NACC1, PPP2R5B, FLNA, EIF4H, RNPEPL1, USF2, INO80E, XYLT1, PTBP1, ACADS, LAMP1, RGS14, MED16, PRRC2A, ZC3H3, RPS9, IKBKG,
OAZ1, HLA-C, RHOT2, WDTC1, PRR12, FLII, ATP13A1, PHF2, SART1, PLXNB2, CHMP4B, CEP131, TGFB1, ARF5, CNOT3, PFKL, AJM1, OS9, FPGS, CPTP, CENPB, ITGB2, STAC3, MOGS, SIRPA,
YKT6, APOBR, BSG, LRCH4, MYO1F, LASP1, RASAL3, UNC13D, SURF4, EEF2, CHPF2, ARRB2, WDR18, ASCC2, ACAP3, TMEM160, PIM1, CHTF8, STK40, DAZAP1, HSPB1P2, LRP10, RP11-404P21.9, RPL8P2, PLEKHM2,
CCDC71L, SLC1A5, SYMPK, RXRA, TSSC4, TMSB4X, SLC2A4RG, MAP7D1, ERF, HIRA, WAS, ZNF787, MYH9, KLHL17, SLC4A2, PREX1, RPL28, RPS6KA4, MOB2, FERMT3, ZNF653, NADK, EIF2AK1, BRD2, CTD-3214H19.16,
ARHGAP4, RAP1AP, CCND3, PCNX3, TAOK2, SMPD4, GUK1, FUT7, GJD3, KHSRP, NBEAL2, MID1IP1, HMG20B, ARPC1B, DNAJB2, UBE2S, ETV7, TMUB1, TMEM129, MRPL23, OSBPL5, SNRNP70, CTD-2313J17.3, EHD1, DOK2
